microRNA set: PAK3
Species: Homo sapiens
Database: miEAA, NPInter mature

microRNAs (5):
- hsa-miR-562
- hsa-miR-16-2-3p
- hsa-miR-1226-3p
- hsa-miR-335-3p
- hsa-miR-149-3p
